Organism: Homo sapiens
Source: Harmonizome dataset dbGAP Gene-Trait Associations
Set type: trait
Association: gene-trait associations curated from genetic association studies
Measurement: genetic association by data aggregation from genome-wide association and other genetic association studies

Genes (12):
- SELP (selectin P)
- LRGUK (leucine rich repeats and guanylate kinase domain containing)
- HS6ST3 (heparan sulfate 6-O-sulfotransferase 3)
- SLC35B4 (solute carrier family 35 member B4)
- DNAAF4 (dynein axonemal assembly factor 4)
- UBASH3B (ubiquitin associated and SH3 domain containing B)
- TBXAS1 (thromboxane A synthase 1)
- SLAMF6 (SLAM family member 6)
- TMTC1 (transmembrane O-mannosyltransferase targeting cadherins 1)
- DLD (dihydrolipoamide dehydrogenase)
- CLDN14 (claudin 14)
- PHC1 (polyhomeotic homolog 1)

Gene set: P-Selectin
disease cluster belonging to disease group unknown (Genetic Association Database)
